RhoGAP
Saccharomyces cerevisiae, YeastEnrichr library Pfam Domains 2019

Set type: genes whose proteins contain a domain or belong to a family

Genes (10):
RGA1, BEM3, LRG1, BAG7, RGD1, RGD2, ECM25, RGA2, SAC7, BEM2
